neurotrophin TRKA receptor binding
Macaca mulatta, Gene Ontology annotations

Binding to a neurotrophin TRKA receptor.

Identifier: GO:0005168
Parent terms: is a neurotrophin TRK receptor binding
Aspect: molecular function
Evidence codes: IEA electronic annotation

Genes annotated directly: enables, IEA (5):
- SHC1 (SHC adaptor protein 1)
- PIK3R1 (phosphoinositide-3-kinase regulatory subunit 1)
- PLCG1 (phospholipase C gamma 1)
- FRS2 (fibroblast growth factor receptor substrate 2)
- GRB2 (growth factor receptor bound protein 2)
